Follicular lymphoma
Homo sapiens, Orphanet rare diseases and associated genes

Follicular lymphoma is a form of non-Hodgkin lymphoma characterized by a proliferation of B cells whose nodular structure of follicular architecture is preserved.

Identifier: ORPHA:545
Parent terms: is a Indolent B-cell non-Hodgkin lymphoma

Associated genes (4):
- BCL2 (BCL2 apoptosis regulator): part of a fusion gene, PMID:23953419 PMID:22684552
- HLA-DRB1 (major histocompatibility complex, class II, DR beta 1): major susceptibility factor, PMID:23791106
- IGH (immunoglobulin heavy locus): part of a fusion gene, PMID:23953419
- BCL6 (BCL6 transcription repressor): part of a fusion gene, PMID:22968395
